cataract 41
Rattus norvegicus, Alliance of Genome Resources disease annotations

A cataract that has material basis in heterozygous mutation in the WFS1 gene on chromosome 4p16.

Identifier: DOID:0110241
Synonyms: Cataract 41, Congenital Nuclear Type; Cataract, Nuclear Total; CTRCT41
Parent terms: is a autosomal dominant disease; is a cataract
Evidence codes: IEA electronic annotation

Associated genes (1):
- Wfs1 (wolframin ER transmembrane glycoprotein): implicated via orthology, IEA based on WFS1 (Hsa)
